# Boldine

Organism: Homo sapiens
Source: DSigDB
Evidence: PubChem bioassay activity

Targets (13):
- CYP1A2 (cytochrome P450 family 1 subfamily A member 2)
- CYP2D6 (cytochrome P450 family 2 subfamily D member 6 (gene/pseudogene)): Potency 7.9433 uM
- CYP3A4 (cytochrome P450 family 3 subfamily A member 4): Potency 25.1189 uM
- DRD1 (dopamine receptor D1)
- EIF4H (eukaryotic translation initiation factor 4H)
- GFER (growth factor, augmenter of liver regeneration)
- HIF1A (hypoxia inducible factor 1 subunit alpha): Potency 1.9953 uM
- MAPT (microtubule associated protein tau)
- MPI (mannose phosphate isomerase)
- NAE1 (NEDD8 activating enzyme E1 subunit 1)
- PABPC1 (poly(A) binding protein cytoplasmic 1)
- TRA (T cell receptor alpha locus)
- UBE2M (ubiquitin conjugating enzyme E2 M)
